# PCAT2

Organism: Homo sapiens
Source: miEAA, NPInter precursor

microRNAs (11):
- hsa-mir-107
- hsa-mir-137
- hsa-mir-148a
- hsa-mir-148b
- hsa-mir-150
- hsa-mir-216b
- hsa-mir-222
- hsa-mir-24-1
- hsa-mir-29c
- hsa-mir-320a
- hsa-mir-6766
